Transcription factor: Hoxd12 (homeobox D12)
Species: Mus musculus
Database: DoRothEA, low-confidence levels D and E
Confidence scale: A (highest, curated) to E (lowest, predicted from motifs or co-expression)

Confidence E, positive mode of regulation (392):
Xrn1, Reps2, Adar, Pkhd1, Tmem170, Mgat4d, Amotl2, St18, Barhl2, Mrpl51, AU021092, Mbd5, Macf1, Tcf4, Cc2d2a, Stim1, Cysltr1, Sema3c, Ptpdc1, Lrrk1, Nupr2, Pycr2, Ptprm, AW554918, Sin3b,
Plet1, Slc1a3, Myef2, Ubr1, Zswim8, Usp54, Vps54, E4f1, Tpp1, Slc9a6, Prpf19, Oxr1, Cops8, Slitrk2, Mef2a, Gpr101, Rfpl4, Gas6, Csnk1a1, D8Ertd738e, Gnptab, Dydc2, Clca2, Pcbp3, Atl3,
Sox13, Atp13a5, Rad9a, Pisd, Shoc2, Ythdf2, Ptk2b, Nek4, Mapkap1, Ank2, Chuk, Cyp2w1, Itfg1, Crhr1, Arhgap28, Phykpl, Adamtsl1, Nusap1, Dlat, Spdl1, Emc8, Xpnpep2, Ncapd2, Atp10d, Cnot11,
Ackr4, Zc2hc1a, Lyst, Creb5, Phf21b, Oplah, Opn5, Pde10a, Cct3, Map3k4, St8sia5, Angptl1, Arhgap29, Ppwd1, Aoc1l3, Tubgcp5, Hnmt, St3gal3, Nemp2, Plekhb2, Tlr3, Yju2b, Ncr1, Czib, Gpr35,
Ndufs3, Cdc14a, Spon1, Hoxb8, Sytl2, Usp44, Procr, Acvr2a, Ift88, Nt5c, Timm13, Glul, Cd40lg, Clnk, Mphosph9, Sdad1, Fjx1, Polr2g, Or9i1, N4bp2l2, Tmem217, Ccdc177, Igsf3, Cep44, Calhm5,
Fas, Cplane1, Ipo8, Iqcf5, Itm2b, Or8b3, Crygn, Acsm4, Cenpm, Epb41l5, Syt10, Ddx55, Cnga1, Adnp, Tmem169, Prdm6, Nt5dc2, Aldh8a1, Ano6, Cdk2ap1, Omg, Zfp953, Dctn4, Grhl2, Prss23,
Larp4, Cntn6, Rabgap1l, Tsga10, Pip4p1, Stx1b, Tor1aip2, Zfp383, Tekt1, Uimc1, Rlbp1, Fkbp15, Pcca, Slc31a1, Dgcr6, U2surp, Cracr2a, Adprh, Wfdc2, Cacnb4, Tbc1d4, Or4d5, Patj, Col18a1, Dennd2b,
Slc3a2, Pgap4, Nmnat3, G6pd2, Yju2, Zfp595, Tnrc6b, Tmem43, Arhgef2, Ints4, Ice2, Pygo1, Ttpa, Trim44, Stmnd1, Tcerg1, Scrn1, Phldb2, Psph, Naa60, Sanbr, Eprs1, Tshz2, Cpvl, Gas2,
Tti2, Slc27a2, Tmcc2, Brip1, Dbr1, Slc30a5, Rpp21, Ccl28, Slc25a45, Ccnj, Trim21, Eya4, 2310022B05Rik, Fat4, Wwp2, Kcnb1, Wee2, Hoxb5, Cdc42bpb, Dyrk4, Map3k13, Txndc2, Slc35e3, Psen2, Snd1,
Tgif1, Prelid2, Glis3, Dnajb2, Wdr62, Hoxa5, Zfp457, Aarsd1, Med12, F11, Cst7, Usp28, Bud23, Ranbp9, Kxd1, Mllt6, Dcakd, Marchf10, Cox16, Hoxb3, Gnat1, Plac1, Aurkc, Zfp454, Krt1,
Ccdc88a, Ptp4a1, Kdm6a, Ube2u, Arhgef7, Or8b3b, Rest, Tnfsf10, Ncln, Necap1, Dact1, Tmem131l, Snai3, Tyw5, Lmbr1, Rnf181, Fez2, Tpx2, Grid2, Col3a1, G6pdx, Fbxo42, Ccdc80, Chodl, Phkg2,
Dis3l2, Dhx35, Fgd5, Ppp1r11, Pithd1, Myb, Srpx2, Ylpm1, Csde1, Musk, Cox4i1, Adamts5, Zfp839, Taf7l, Sim2, Ngef, Taf7l2, Guca2b, Ranbp3, Or9i1b, Ikbkg, Qdpr, Cdh7, Elp3, Kdm7a,
Sh2d3c, Fam181a, Ubr4, Or8s16, Tbx15, Emc3, Gdf7, Sptssb, Cask, Kcnab2, Gpatch8, Prom2, Kctd3, Rimkla, Trpm8, Kif1a, Hoxa7, Mideas, Celf1, Adgrg4, Aoc1l2, Ehmt1, Akap3, Samd12, Ints7,
Dnah1, Higd2a, Kcnip4, Dlst, Edc4, Rbm26, Cela2a, Pspn, Hnrnpr, Psd4, Dst, Mbd3, Srrm4, Kank1, Satb2, Cdadc1, Rgs21, Slc35f1, Gas1, Ttc21b, Aoc1, Lrrc8c, Srprb, Nmd3, Aven,
Or9i14, Aoc1l1, Tsacc, Ginm1, Repin1, Jakmip1, Hoxa10, Caps2, Id4, Pcf11, Arln, Lrp1b, Gon4l, Shc1, Mettl13, F11r, Zfp738, Dnajc30, Tex11, Vps13a, Atp2c2, Oip5, Plekhm1, Dpf3, Herc2,
Phactr3, Ggct, Hbs1l, Exoc8, Mrps18c, Tjp2, Frmd6, Nxt2, Or2t35, Bag6, Lrba, Lmo3, Banf2, Sema6a, Sh3bp1, Dock8, Tanc2
